Organism: Homo sapiens
Source: Human Protein Atlas

Genes (27):
- ABHD11 (abhydrolase domain containing 11)
- BAZ1B (bromodomain adjacent to zinc finger domain 1B)
- BCL7B (BAF chromatin remodeling complex subunit BCL7B)
- BUD23 (BUD23 rRNA methyltransferase and ribosome maturation factor)
- CLDN3 (claudin 3)
- CLDN4 (claudin 4)
- CLIP2 (CAP-Gly domain containing linker protein 2)
- DNAJC30 (DnaJ heat shock protein family (Hsp40) member C30)
- EIF4H (eukaryotic translation initiation factor 4H)
- ELN (elastin)
- FKBP6 (FKBP prolyl isomerase family member 6 (inactive))
- GALNT17 (polypeptide N-acetylgalactosaminyltransferase 17)
- GTF2I (general transcription factor IIi)
- GTF2IRD1 (GTF2I repeat domain containing 1)
- GTF2IRD2 (GTF2I repeat domain containing 2)
- GTF2IRD2B (GTF2I repeat domain containing 2B)
- LAT2 (linker for activation of T cells family member 2)
- LIMK1 (LIM domain kinase 1)
- METTL27 (methyltransferase like 27)
- MLXIPL (MLX interacting protein like)
- NSUN5 (NOP2/Sun RNA methyltransferase 5)
- RCC1L (RCC1 like)
- RFC2 (replication factor C subunit 2)
- SPDYE1 (speedy/RINGO cell cycle regulator family member E1)
- STX1A (syntaxin 1A)
- TBL2 (transducin beta like 2)
- VPS37D (VPS37D subunit of ESCRT-I)

Gene class: Williams-Beuren syndrome
